# Muscle Spasm MP:0000743

Organism: Mus musculus
Source: Enrichr library MGI Mammalian Phenotype Level 4 2024
Set type: genes associated with a phenotype
Resource: http://www.informatics.jax.org/

Genes (25):
Tfap2b, Slc6a5, Glra1, Dst, Dync1h1, Atcay, Cacna1a, Agrn, Lama2, Hoxa1, Cntnap1, Arx, Gan, Clcn1, Hydin, Htra2, Hmx3, Ppt2, Grid2, Usp14, Hmx2, Hoxc8, Reln, Grm1, Glrb
